Organism: Xenopus laevis
Source: Alliance of Genome Resources disease annotations
Evidence codes: IEA electronic annotation

Associated genes (2):
- cdh1.L (cadherin 1, type 1 L homeolog): implicated via orthology, IEA based on CDH1 (Hsa)
- cdh1.S (cadherin 1, type 1 S homeolog): implicated via orthology, IEA based on CDH1 (Hsa)

Disease: hereditary diffuse gastric cancer
A diffuse gastric cancer that is characterized by characterized by the development of diffuse (signet ring cell) gastric cancer at a young age, associated with germline heterozygous mutations of CDH1, MAP3K6 and CTNNA1 genes.
Identifier: DOID:0080764
Synonyms: CDH1-RELATED DIFFUSE GASTRIC AND LOBULAR BREAST CANCER SYNDROME; DGLBC; DIFFUSE GASTRIC AND LOBULAR BREAST CANCER SYNDROME; familial diffuse gastric cancer; GASTRIC CANCER, FAMILIAL DIFFUSE BREAST CANCER, LOBULAR; HDGC
Parent terms: is a autosomal dominant disease; is a diffuse gastric cancer
